Organism: Homo sapiens
Source: miEAA, NPInter mature

microRNAs (54):
hsa-miR-582-3p, hsa-miR-539-5p, hsa-miR-346, hsa-miR-518c-3p, hsa-miR-3174, hsa-miR-30a-3p, hsa-miR-181c-3p, hsa-miR-597-5p, hsa-miR-2115-3p, hsa-miR-515-3p, hsa-miR-599, hsa-miR-30b-3p, hsa-miR-3158-3p, hsa-miR-620, hsa-miR-383-5p, hsa-miR-921, hsa-miR-101-3p, hsa-miR-181d-5p, hsa-miR-628-3p, hsa-miR-516b-3p, hsa-miR-150-3p, hsa-miR-217-5p, hsa-miR-372-3p, hsa-miR-302a-3p, hsa-miR-30d-3p,
hsa-miR-654-3p, hsa-miR-518d-3p, hsa-miR-3153, hsa-miR-769-3p, hsa-miR-1298-5p, hsa-miR-30c-1-3p, hsa-miR-4262, hsa-miR-519e-3p, hsa-miR-302b-3p, hsa-miR-543, hsa-miR-1278, hsa-miR-125b-2-3p, hsa-miR-802, hsa-miR-1184, hsa-miR-151a-3p, hsa-miR-181a-3p, hsa-miR-181b-5p, hsa-miR-1270, hsa-miR-520e-3p, hsa-miR-561-3p, hsa-miR-520d-3p, hsa-miR-30e-3p, hsa-miR-221-3p, hsa-miR-142-3p, hsa-miR-526b-3p,
hsa-miR-1253, hsa-miR-592, hsa-miR-4306, hsa-miR-185-3p

microRNA set: KTI12
